Organism: Bos taurus
Source: Gene Ontology annotations
Aspect: biological process
Evidence codes: IBA biological aspect of ancestor; IEA electronic annotation; ISS sequence or structural similarity

Genes annotated directly (5):
- ATP23: involved in, IBA
- ATP5F1D (ATP synthase F1 subunit delta): involved in, ISS; IEA
- ATPAF2: involved in, ISS; IBA; IEA
- FMC1: involved in, ISS; IBA
- TMEM70 (transmembrane protein 70): involved in, ISS; IBA

GO term: mitochondrial proton-transporting ATP synthase complex assembly
The aggregation, arrangement and bonding together of a proton-transporting ATP synthase in the mitochondrial inner membrane.
Identifier: GO:0033615
Parent terms: is a mitochondrial respiratory chain complex assembly; is a proton-transporting ATP synthase complex assembly
